FTHL17 (Homo sapiens): relations recorded in MSigDB transcription factor motif sets

FTHL17 has its expression controlled by MAZ; POU2F1; REL; RELA; RREB1; SP3; VSX1.